Compound: ACENAPHTHOQUINONE
Species: Homo sapiens
Database: Probes & Drugs

Targets (7):
- ALDH1A1 (aldehyde dehydrogenase 1 family member A1): biochemical pActivity 4.42
- BCHE (butyrylcholinesterase): biochemical pActivity 5.53
- CES2 (carboxylesterase 2): biochemical pActivity 6.77
- F12 (coagulation factor XII): biochemical pActivity 6.77
- FBXO3 (F-box protein 3): biochemical pActivity 5.65
- MCL1 (MCL1 apoptosis regulator, BCL2 family member): biochemical pActivity 4.24; cellular pActivity 3.49
- RORC (RAR related orphan receptor C): biochemical pActivity 5.5
